Curcumin
Mus musculus, miEAA, SM2miR mature

microRNAs (19):
mmu-miR-137-3p mmu-miR-155-5p mmu-miR-190a-5p mmu-miR-196a-5p mmu-miR-1a-3p mmu-miR-291b-5p mmu-miR-29b-1-5p mmu-miR-30b-3p mmu-miR-30c-1-3p mmu-miR-324-5p mmu-miR-335-5p mmu-miR-374b-3p mmu-miR-450a-5p mmu-miR-451a mmu-miR-455-5p mmu-miR-466c-5p mmu-miR-467b-3p mmu-miR-532-5p mmu-miR-7b-5p
